GO term: triglyceride mobilization
Species: Danio rerio
Database: Gene Ontology annotations
Description: The release of triglycerides, any triester of glycerol, from storage within cells or tissues, making them available for metabolism.
Identifier: GO:0006642
Synonyms: triacylglycerol mobilization
Parent terms: is a triglyceride metabolic process
Aspect: biological process
Evidence codes: IBA biological aspect of ancestor; ISS sequence or structural similarity

Genes annotated directly (3):
- apoba (apolipoprotein Ba): acts upstream of or within, ISS | involved in, IBA
- apobb.1 (apolipoprotein Bb, tandem duplicate 1): involved in, IBA
- apobb.2 (apolipoprotein Bb, tandem duplicate 2): involved in, IBA
